abnormal dendritic cell physiology
Mus musculus (genes given as human orthologs), Harmonizome dataset MPO Gene-Phenotype Associations

any functional anomaly of the immunocompetent cells of the lymphoid and hemopoietic systems and skin, which function to process antigens and present them to T cells, thus stimulating cellular immunity (Mammalian Phenotype Ontology, MP_0002376)

Link: http://www.informatics.jax.org/searches/Phat.cgi?id=MP:0002376
Set type: phenotype
Association: gene-phenotype associations from phenotyping studies of knockout mice
Measurement: association by various assays depending on phenotype

Genes (139):
TRAF4, VAMP8, SELL, CCR7, TNFRSF11B, NLRP10, RIGI, SYK, MIR155, EIF2AK4, IL17A, IL6ST, MMP9, RUNX3, TIRAP, CHI3L1, ZBTB46, HAVCR1, TLR3, TICAM1, CD74, MITF, TANK, SKAP2, HRH4,
ST6GAL1, LYN, CCL13, TAP1, LGALS3, RGS1, FCGR2A, CD274, CD200R1, CX3CR1, SUCNR1, AZI2, XCR1, NFKB1, TYROBP, TLR7, IL15, TLR9, PTX3, MAP3K14, RRAS2, MARCO, BATF3, PLA2G2D, CCR2,
CIITA, CCRL2, LPAR2, TUB, SEMA3A, TNFSF4, CMKLR1, FCER1G, NLRP3, BCL10, SIRPA, MALT1, PELI3, SAMSN1, CSF1R, AHR, ARHGEF5, ARIH2, PACSIN1, CD40, TRAF6, RXRA, MAVS, OXSR1, SLC7A11,
CLEC9A, SEMA4A, FCGR1A, LILRB4, CSF1, JAK3, TRPM4, MAP3K8, PTPN22, CLEC7A, STING1, ADAM17, PTGER4, NRP1, IL21R, FLT3, TAPBP, IFIH1, MARCHF1, DOCK8, CCR6, MYCL, APOE, PLXNA1, IL12B,
PDCD1LG2, IL13, HSP90AA1, CARD9, IFNAR1, MMP14, GADD45B, CTSE, REL, MYD88, STK4, FPR2, FSCN1, PLCG2, RHBDD3, PSMB8, TLR2, CD68, SIGIRR, IFNG, XPA, SCARF1, CD1D, WAS, CGAS,
CAPG, F11R, UNC93B1, IL4, TLR5, IDO1, ADA, HLA-DQB1, IL10, ADORA2B, MAP4K1, IL2RG, FOXP3, RASSF5
